Disease: Bone Resorption
Species: Homo sapiens
Database: Comparative Toxicogenomics Database
Identifier: MESH:D001862

Marker or mechanism genes (7):
- PTHLH (parathyroid hormone like hormone): PMID 16769263
- CYP19A1 (cytochrome P450 family 19 subfamily A member 1): PMID 11985600
- TNFSF11 (TNF superfamily member 11): PMID 26319416
- PTH (parathyroid hormone): PMID 9881647
- AHR (aryl hydrocarbon receptor): PMID 19934163
- TNFRSF11B (TNF receptor superfamily member 11b): PMID 15845617, 18496637, 23333834
- COL2A1 (collagen type II alpha 1 chain): PMID 27028940

Therapeutic target genes (4):
- BMP7 (bone morphogenetic protein 7): PMID 17513972
- CXCL2 (C-X-C motif chemokine ligand 2): PMID 21507677
- GHRL (ghrelin and obestatin prepropeptide): PMID 29477364
- TNFRSF11B (TNF receptor superfamily member 11b): PMID 15845617, 18496637, 23333834
